ABC-type peptide antigen transporter activity
Macaca mulatta, Gene Ontology annotations

Catalysis of the reaction: peptide antigen(in) + ATP = peptide antigen(out) + ADP + phosphate.

Identifier: GO:0015433
Synonyms: ATP-dependent peptide antigen transmembrane transporter activity; major histocompatibility peptide transporter activity; peptide antigen-transporting ATPase activity
Parent terms: is a ABC-type peptide transporter activity
Aspect: molecular function
Evidence codes: IEA electronic annotation

Genes annotated directly: enables, IEA (4):
TAP2, TAP1, MAMU-DOB, PSMB8
